Organism: Homo sapiens
Source: Enrichr library Rummagene transcription factors
Set type: gene sets mined from supplementary tables of open-access papers
Resource: https://rummagene.com/

Genes (246):
DPP10, TRIM51G, RNGTT, MEF2B, ZNF716, FAM76B, CDH12, OTOGL, SFTPA1, GPR26, MTHFD1L, C1QL3, MYT1L, GNA14, IRS4, TRIM51, ITGA8, CEBPD, ULBP1, ARFGEF1, SFTPA2, SHISA4, NAGS, APP, MAL2,
MEP1A, SLC38A9, CYP26C1, ACTL9, TRIM69, FNBP1, SMARCA2, FHL2, SNORC, TRIM49D2, CDH5, BORCS8-MEF2B, KCNA10, KCNJ3, TRIM49D1, TRPM8, MRGPRX3, GPSM1, PCBP2, KASH5, SND1, SPCS3, LMTK3, SEC11C, PEA15,
LYPLAL1, IRAK4, CSTF2T, CDYL2, FAM114A2, FNTB, OPCML, PLCH2, ZNF521, LRCH1, SAYSD1, TEX19, TRIM43B, CYP26B1, TFPI, IL9R, PLEKHG1, ISM1, PLD5, ZNF90, CCDC188, MOSPD1, RUNX2, SIKE1, KCNH1,
LUC7L3, FIGNL2, IL22, ERO1B, CHURC1-FNTB, TMEM158, ABCA12, NEB, PALLD, CDH18, FBN1, PGM1, NOS1, URI1, NR5A2, DCAF12L2, ZNF732, FERMT1, NOCT, GPHN, CNIH2, TNFSF18, GYPC, PCDHA13, DSTYK,
PCDHA2, KCNJ12, NRXN1, PARP11, CHRDL2, ZNF708, FERD3L, CALN1, POM121L2, OTOL1, PRR35, TMEM202, XYLT1, ZFAND2A, DRD5, ZSCAN20, GABRG2, DLX4, CHD6, SLC35F4, LBH, EML1, NPL, DAPL1, NCKAP1,
KCTD16, WSCD1, DCAF12L1, ALOX5, GAP43, RAB10, TRIM77, MGAT5, DYSF, CBLN2, ARX, MITF, TXNDC2, TRIM49C, NFATC2, BCHE, ANKRD60, ADCY1, ZNF728, MICB, ZNF726, GPR25, SLC46A3, GJA1, MAP1LC3B2,
EN2, SEMA5B, FAM216B, ATF1, ARCN1, SUMO3, ABHD6, TRIM64C, TRIM49, CHPF, ZNF117, OR8K5, COL12A1, EDIL3, DDX60, MOCS1, KCTD15, WNT4, CD180, NELL2, CACNA1E, NAV1, CCBE1, TP63, MN1,
SLCO3A1, SAMD5, VRK2, PTGIS, DOCK1, SYNDIG1, C2CD3, TIGD3, ZPLD1, HPS3, IL7R, MRGPRX2, ARHGEF26, DOCK7, EFNB1, ULBP2, TRIM64, ULBP3, GRM5, CYCS, LRP2, EBF2, NUDT12, MAP1LC3B, CAMK1G,
LSP1, IL17RD, ZNF490, ZNF718, CEACAM21, DTWD1, LCLAT1, RSPO2, XRCC2, LINGO2, TFAP2B, MROH9, CPEB2, RUNDC3B, PLEC, VEGFC, KCNK1, C2CD4B, EDN1, SHANK1, PCDH12, ST3GAL6, TMPRSS6, SDR16C5, ATP7B,
C1QTNF9, TRIM49B, CD2, ATP8A1, FREM3, HMGB4, C1QTNF9B, NRSN1, PAQR4, KCNV2, TRIM43, PALM2AKAP2, BIRC3, MICA, TNFSF13B, DNAJC5, TRIM64B, ZNF595, KCNJ18, TBCK, HOXB3

Gene set: PMC5503627-oncotarget-08-39497-s003.xlsx-hypo In shUHRF1 KD-Unnamed 7 AR
Study: PMC5503627
